Organism: Caenorhabditis elegans
Source: WormBase phenotype annotations

Genes whose perturbation gives this phenotype (2):
- che-3 (Cytoplasmic dynein 2 heavy chain 1): (allele) WBPaper00000503
- daf-6 (SSD domain-containing protein): (allele) WBPaper00000503

Phenotype: outer labial morphology variant
Animals exhibit variations in the quantity, structure or organization of the components of the outer labial ring compared to control. In C. elegans, this ring consists of four sensilla (OLQ) or the two additional lateral sensilla (OLL), which are part of the labial sensillum.
Identifier: WBPhenotype:0001533
Parent terms: is a labial sensillum morphology variant
